tra-4 (Zinc finger protein tra-4)
Caenorhabditis elegans, GTRD 18.06

Method: at least one ChIP-seq meta-cluster of the factor in the promoter, -1000 to +100 bp from the transcription start site

Bound genes (18):
- T02E1.9 (ncRNA)
- ZK994.t2 (tRNA-Lys)
- Y37A1B.333 (ncRNA)
- Y37A1B.335 (ncRNA)
- ZK265.10 (ncRNA)
- C51F7.4 (ncRNA)
- Y37A1B.336 (ncRNA)
- sre-23 (Serpentine Receptor, class E (Epsilon))
- mrps-28 (Mitochondrial Ribosomal Protein, Small)
- mir-52 (ncRNA)
- Y37A1B.337 (ncRNA)
- Y43F8C.22 (ncRNA)
- W03C9.9 (ncRNA)
- ZK994.7 (ncRNA)
- T06C12.16 (ncRNA)
- C51F7.3 (ncRNA)
- M01F1.9 (Arrestin_N domain-containing protein)
- Y37A1B.332 (ncRNA)
